Organism: Homo sapiens
Source: ChEA3 tissue library, pancreas
Content: genes co-expressed with the factor in samples of this tissue

Co-expressed genes (300):
RCSD1, SASH3, EVI2B, RASSF2, GIMAP1, AIF1, PIK3R5, DOCK2, NKG7, DOCK8, CYTIP, AL078584.1, TAGAP, HCK, PIK3CG, GIMAP6, TYROBP, LCP2, APBB1IP, SNX20, WAS, HCLS1, FGR, CD48, GIMAP5,
C19orf38, ARHGAP25, PTPRCAP, IKZF1, GIMAP7, LSP1, TIPE2, SLA, GAPT, GIMAP4, GVINP1, CALHM6, STAP1, SP140, ARHGEF6, ABI3, JAML, NCKAP1L, CCL14, STK17B, TBX21, FCGR3A, CD52, MNDA, PLEK,
TRAF3IP3, PPP1R16B, KLRB1, TASL, IL16, MBNL3, STK10, C1orf162, RIPOR2, GYPC, ERG, LILRA1, CD53, GPSM3, TMEM71, TFEC, MYO1G, MATK, TRGC2, GIMAP8, GZMA, PHOSPHO1, AC013264.1, CD2, TRAT1,
CD244, C1orf115, BCL11B, BTK, AKNA, SPI1, CX3CR1, GZMH, MEOX2, FYB1, NHSL2, ZEB2, XXBAC-BCX360G3.2, XXBAC-BPG554J19.2, LY86, ZNF831, CYRIA, PTPN6, ARHGAP9, LCP1, FLI1, TRAC, IRAG2, SIGLEC17P, MPEG1,
CD5L, SIGLEC9, NCF4, ARHGDIB, NCF2, CEACAM21, MYO1F, NCF1, CASP1, MEF2C, GNLY, AQP9, ICAM3, CST7, S100A9, GZMB, HLA-DPB1, CD3E, ZNF75A, PYHIN1, ZNF366, STX11, IPCEF1, CTB-133G6.1, ADGRE3,
PRKCB, AC009950.1, PTPRC, GIMAP2, GMFG, H4C13, FABP4, EPB41, NCF1B, SKAP1, S100A8, TNFSF8, LILRA4, APOL3, C11orf21, S100A12, LYN, IGHV4-34, CLEC10A, CYBB, H2AC16, P2RY10, EVI2A, MOB3A, CD37,
FAM78A, GPR65, FPR1, GNGT2, FAM107A, FCGR3B, HBA2, BTLA, PRKCQ, FGFBP2, IL2RB, TRAK2, PIP4K2A, SH2D3C, PTPN22, SLAMF6, GPR174, BCL2, MEFV, PSTPIP1, PRF1, NFATC2, LRRK2, CCDC69, CELF2,
GYPA, BANK1, SNCA, THEMIS, IRF4, SH2D1A, CEACAM3, DOK2, SPTA1, PREX2, FCRL6, RUBCNL, HBB, IGLL5, GBP5, BCL2A1, UBASH3A, BIN2, H2AC8, WIPF1, ADGRE1, GAB3, STK4, DTHD1, LST1,
ALAS2, SMAP2, FLACC1, AC005086.3, SEPTIN6, FNBP1, RASSF3, AC079325.6, RP11-75L1.2, CXCR1, CLECL1, NFATC3, CA1, TXK, BCL2L2-PABPN1, P2RY13, H3C11, TRBC1, ARHGAP15, KLF1, SLAMF1, AOAH, HVCN1, PALMD, ANO2,
INPP5D, TXLNB, ZEB1, L3MBTL3, RAC2, ARHGAP30, FCN1, RP11-206L10.8, SAMSN1, SCLT1, H1-3, MORC3, TRIM58, CXCR2, RASGRP4, BCL6B, TRGV7, PROK2, WDFY4, HBM, CD247, RAB8A, GIT2, FPR2, RP11-582E3.4,
HBA1, THEMIS2, TCL1A, RP11-849F2.7, KLRC4-KLRK1, ARL11, LYL1, DOK3, IFIT1B, CD300A, FGD3, IKZF3, TRIM10, NCR3, FHDC1, EPSTI1, CCL4, PILRA, SYK, IRAK3, MKRN1, H2BC14, HSPA12B, SH2D2A, NCR1,
BCL11A, MYL4, PRKCH, NFE2, NCF1C, LRRC25, ANP32B, H2AC14, TNMD, H4C6, NIN, GYPB, SIGLEC7, MSX2P1, TNF, IRF2, CD180, TBC1D31, OR2W3, ZCCHC7, NHERF2, SH2D1B, CYTH4, TCF15, BPGM

Transcription factor: IRF8 (interferon regulatory factor 8)
